# eisosome membrane domain/MCC

Organism: Saccharomyces cerevisiae S288C
Source: Gene Ontology annotations
Aspect: cellular component
Evidence codes: IDA direct assay

A plasma membrane part that is composed of a furrow-like plasma membrane domain and associated integral transmembrane proteins.

Genes annotated directly (1):
- XRN1 (chromatin-binding exonuclease XRN1): located in, IDA PMID:25811606

Identifier: GO:0090512
Parent terms: is a plasma membrane raft; part of eisosome
